# PLXNA4

Organism: Homo sapiens
Source: miEAA, miRTarBase mature

microRNAs (35):
hsa-miR-1-3p, hsa-miR-1178-3p, hsa-miR-1226-3p, hsa-miR-26b-5p, hsa-miR-3166, hsa-miR-335-5p, hsa-miR-342-3p, hsa-miR-4267, hsa-miR-4310, hsa-miR-4666a-5p, hsa-miR-4666b, hsa-miR-4709-3p, hsa-miR-4789-3p, hsa-miR-486-3p, hsa-miR-498-5p, hsa-miR-5002-3p, hsa-miR-5011-3p, hsa-miR-548ae-3p, hsa-miR-548ah-3p, hsa-miR-548aj-3p, hsa-miR-548am-3p, hsa-miR-548aq-3p, hsa-miR-548j-3p, hsa-miR-548x-3p, hsa-miR-561-5p,
hsa-miR-6744-5p, hsa-miR-6787-3p, hsa-miR-6817-3p, hsa-miR-6830-5p, hsa-miR-6852-5p, hsa-miR-6873-3p, hsa-miR-7110-3p, hsa-miR-7157-5p, hsa-miR-8485, hsa-miR-93-3p
